Curated Gene Ontology annotations of one organism
Evidence codes: IDA direct assay; ISS sequence or structural similarity

bacterial microcompartment (cellular component, GO:0031469)
- pduL (Phosphate propanoyltransferase): located in, ISS

1,3-beta-galactosyl-N-acetylhexosamine phosphorylase activity (molecular function, GO:0050500)
- Cphy_3030 (1,3-beta-galactosyl-N-acetylhexosamine phosphorylase Cphy3030): enables, IDA PMID:19491100
- Cphy_0577 (1,3-beta-galactosyl-N-acetylhexosamine phosphorylase Cphy0577): enables, IDA PMID:19491100

1,4-alpha-oligoglucan phosphorylase activity (molecular function, GO:0004645)
- Cphy_1874 (Nigerose phosphorylase): enables, IDA PMID:21808968

glycerol kinase activity (molecular function, GO:0004370)
- glpK (Glycerol kinase): enables, ISS

glycine-tRNA ligase activity (molecular function, GO:0004820)
- glyQS (Glycine--tRNA ligase): enables, ISS

protein dimerization activity (molecular function, GO:0046983)
- glyQS: enables, ISS

carbohydrate metabolic process (biological process, GO:0005975)
- Cphy_3030: involved in, IDA PMID:19491100
- Cphy_0577: involved in, IDA PMID:19491100

glycerol metabolic process (biological process, GO:0006071)
- glpK: involved in, ISS

Organism: Lachnoclostridium phytofermentans ISDg
